microRNA set: Carcinoma small cell
Species: Homo sapiens
Database: miEAA, MNDR precursor

microRNAs (402):
hsa-let-7g, hsa-mir-106a, hsa-mir-106b, hsa-mir-107, hsa-mir-10a, hsa-mir-10b, hsa-mir-1179, hsa-mir-1180, hsa-mir-1181, hsa-mir-1183, hsa-mir-1202, hsa-mir-1207, hsa-mir-122, hsa-mir-1224, hsa-mir-1227, hsa-mir-1228, hsa-mir-1229, hsa-mir-1231, hsa-mir-1234, hsa-mir-1236, hsa-mir-1245a, hsa-mir-1245b, hsa-mir-1246, hsa-mir-1247, hsa-mir-1249,
hsa-mir-1256, hsa-mir-1258, hsa-mir-125a, hsa-mir-126, hsa-mir-1260a, hsa-mir-1266, hsa-mir-127, hsa-mir-1271, hsa-mir-1273c, hsa-mir-1275, hsa-mir-1286, hsa-mir-1287, hsa-mir-1290, hsa-mir-1293, hsa-mir-1296, hsa-mir-1297, hsa-mir-1299, hsa-mir-1301, hsa-mir-1303, hsa-mir-1305, hsa-mir-130a, hsa-mir-130b, hsa-mir-132, hsa-mir-1322, hsa-mir-1323,
hsa-mir-134, hsa-mir-135b, hsa-mir-136, hsa-mir-137, hsa-mir-139, hsa-mir-140, hsa-mir-141, hsa-mir-142, hsa-mir-144, hsa-mir-1469, hsa-mir-146a, hsa-mir-146b, hsa-mir-1471, hsa-mir-147a, hsa-mir-147b, hsa-mir-148a, hsa-mir-148b, hsa-mir-149, hsa-mir-150, hsa-mir-151a, hsa-mir-151b, hsa-mir-152, hsa-mir-154, hsa-mir-155, hsa-mir-15a,
hsa-mir-15b, hsa-mir-17, hsa-mir-181c, hsa-mir-181d, hsa-mir-182, hsa-mir-183, hsa-mir-184, hsa-mir-185, hsa-mir-186, hsa-mir-187, hsa-mir-188, hsa-mir-18a, hsa-mir-18b, hsa-mir-1909, hsa-mir-190a, hsa-mir-190b, hsa-mir-191, hsa-mir-1915, hsa-mir-192, hsa-mir-193a, hsa-mir-193b, hsa-mir-195, hsa-mir-196b, hsa-mir-197, hsa-mir-198,
hsa-mir-199b, hsa-mir-19a, hsa-mir-200a, hsa-mir-200b, hsa-mir-200c, hsa-mir-202, hsa-mir-204, hsa-mir-205, hsa-mir-206, hsa-mir-208a, hsa-mir-208b, hsa-mir-20a, hsa-mir-20b, hsa-mir-210, hsa-mir-211, hsa-mir-2110, hsa-mir-212, hsa-mir-214, hsa-mir-215, hsa-mir-216a, hsa-mir-216b, hsa-mir-217, hsa-mir-22, hsa-mir-221, hsa-mir-222,
hsa-mir-223, hsa-mir-224, hsa-mir-2355, hsa-mir-23a, hsa-mir-23b, hsa-mir-25, hsa-mir-26b, hsa-mir-27a, hsa-mir-27b, hsa-mir-28, hsa-mir-2861, hsa-mir-296, hsa-mir-297, hsa-mir-298, hsa-mir-299, hsa-mir-29a, hsa-mir-29c, hsa-mir-300, hsa-mir-301a, hsa-mir-301b, hsa-mir-302a, hsa-mir-302b, hsa-mir-302c, hsa-mir-302d, hsa-mir-302e,
hsa-mir-302f, hsa-mir-30a, hsa-mir-30b, hsa-mir-30d, hsa-mir-30e, hsa-mir-31, hsa-mir-3148, hsa-mir-3151, hsa-mir-3163, hsa-mir-3186, hsa-mir-3196, hsa-mir-32, hsa-mir-320a, hsa-mir-320e, hsa-mir-323a, hsa-mir-323b, hsa-mir-324, hsa-mir-325, hsa-mir-326, hsa-mir-328, hsa-mir-330, hsa-mir-331, hsa-mir-335, hsa-mir-337, hsa-mir-338,
hsa-mir-339, hsa-mir-33a, hsa-mir-33b, hsa-mir-340, hsa-mir-342, hsa-mir-345, hsa-mir-346, hsa-mir-34b, hsa-mir-34c, hsa-mir-361, hsa-mir-362, hsa-mir-363, hsa-mir-365a, hsa-mir-365b, hsa-mir-367, hsa-mir-369, hsa-mir-370, hsa-mir-371a, hsa-mir-372, hsa-mir-373, hsa-mir-374a, hsa-mir-374b, hsa-mir-376b, hsa-mir-376c, hsa-mir-377,
hsa-mir-378a, hsa-mir-378b, hsa-mir-378c, hsa-mir-378e, hsa-mir-378f, hsa-mir-378g, hsa-mir-378h, hsa-mir-378i, hsa-mir-379, hsa-mir-381, hsa-mir-382, hsa-mir-383, hsa-mir-384, hsa-mir-3940, hsa-mir-409, hsa-mir-410, hsa-mir-411, hsa-mir-421, hsa-mir-422a, hsa-mir-423, hsa-mir-424, hsa-mir-425, hsa-mir-4257, hsa-mir-429, hsa-mir-4306,
hsa-mir-431, hsa-mir-432, hsa-mir-433, hsa-mir-448, hsa-mir-449a, hsa-mir-449b, hsa-mir-449c, hsa-mir-450b, hsa-mir-451a, hsa-mir-451b, hsa-mir-452, hsa-mir-454, hsa-mir-455, hsa-mir-483, hsa-mir-484, hsa-mir-485, hsa-mir-487a, hsa-mir-487b, hsa-mir-488, hsa-mir-489, hsa-mir-490, hsa-mir-491, hsa-mir-492, hsa-mir-493, hsa-mir-494,
hsa-mir-495, hsa-mir-497, hsa-mir-498, hsa-mir-499a, hsa-mir-499b, hsa-mir-500a, hsa-mir-500b, hsa-mir-501, hsa-mir-502, hsa-mir-503, hsa-mir-504, hsa-mir-505, hsa-mir-506, hsa-mir-507, hsa-mir-508, hsa-mir-510, hsa-mir-511, hsa-mir-513b, hsa-mir-513c, hsa-mir-517a, hsa-mir-517c, hsa-mir-518b, hsa-mir-518c, hsa-mir-518e, hsa-mir-518f,
hsa-mir-519b, hsa-mir-519c, hsa-mir-519d, hsa-mir-519e, hsa-mir-520a, hsa-mir-520b, hsa-mir-520c, hsa-mir-520d, hsa-mir-520e, hsa-mir-520f, hsa-mir-520g, hsa-mir-520h, hsa-mir-522, hsa-mir-523, hsa-mir-524, hsa-mir-525, hsa-mir-526b, hsa-mir-527, hsa-mir-532, hsa-mir-539, hsa-mir-542, hsa-mir-544a, hsa-mir-544b, hsa-mir-545, hsa-mir-548b,
hsa-mir-548c, hsa-mir-551a, hsa-mir-552, hsa-mir-557, hsa-mir-561, hsa-mir-564, hsa-mir-567, hsa-mir-569, hsa-mir-570, hsa-mir-571, hsa-mir-572, hsa-mir-574, hsa-mir-575, hsa-mir-577, hsa-mir-582, hsa-mir-583, hsa-mir-584, hsa-mir-589, hsa-mir-590, hsa-mir-591, hsa-mir-592, hsa-mir-593, hsa-mir-595, hsa-mir-596, hsa-mir-598,
hsa-mir-599, hsa-mir-600, hsa-mir-601, hsa-mir-602, hsa-mir-603, hsa-mir-605, hsa-mir-608, hsa-mir-610, hsa-mir-611, hsa-mir-612, hsa-mir-614, hsa-mir-615, hsa-mir-616, hsa-mir-617, hsa-mir-619, hsa-mir-621, hsa-mir-622, hsa-mir-624, hsa-mir-625, hsa-mir-627, hsa-mir-628, hsa-mir-629, hsa-mir-630, hsa-mir-632, hsa-mir-633,
hsa-mir-635, hsa-mir-636, hsa-mir-637, hsa-mir-638, hsa-mir-640, hsa-mir-641, hsa-mir-642a, hsa-mir-642b, hsa-mir-646, hsa-mir-647, hsa-mir-648, hsa-mir-650, hsa-mir-652, hsa-mir-654, hsa-mir-655, hsa-mir-657, hsa-mir-658, hsa-mir-659, hsa-mir-660, hsa-mir-661, hsa-mir-662, hsa-mir-663a, hsa-mir-663b, hsa-mir-668, hsa-mir-671,
hsa-mir-675, hsa-mir-708, hsa-mir-711, hsa-mir-718, hsa-mir-744, hsa-mir-758, hsa-mir-760, hsa-mir-765, hsa-mir-766, hsa-mir-767, hsa-mir-769, hsa-mir-873, hsa-mir-874, hsa-mir-885, hsa-mir-922, hsa-mir-92b, hsa-mir-93, hsa-mir-933, hsa-mir-935, hsa-mir-938, hsa-mir-942, hsa-mir-944, hsa-mir-95, hsa-mir-96, hsa-mir-98,
hsa-mir-99a, hsa-mir-99b
